Organism: Mus musculus
Source: Enrichr library MGI Mammalian Phenotype Level 4 2024
Set type: genes associated with a phenotype
Resource: http://www.informatics.jax.org/

Genes (9):
- Sall3 (spalt like transcription factor 3)
- Cln8 (CLN8 transmembrane ER and ERGIC protein)
- Erbb2 (erb-b2 receptor tyrosine kinase 2)
- Arhgap35 (Rho GTPase activating protein 35)
- Hrk (harakiri, BCL2 interacting protein (contains only BH3 domain))
- Mnx1 (motor neuron and pancreas homeobox 1)
- Cdk5 (cyclin dependent kinase 5)
- Nrg1 (neuregulin 1)
- REG1A

Set: Abnormal Hypoglossal Nerve Morphology MP:0001076
